Organism: Macaca mulatta
Source: Gene Ontology annotations
Aspect: molecular function
Evidence codes: IEA electronic annotation

Genes annotated directly: enables, IEA (4):
- CLSPN (claspin)
- SMC6 (structural maintenance of chromosomes 6)
- REDIC1 (regulator of DNA class I crossover intermediates 1)
- RAD51AP1 (RAD51 associated protein 1)

Further genes annotated to more specific terms (27):
- ABL1 (ABL proto-oncogene 1, non-receptor tyrosine kinase)
- BLM (BLM RecQ like helicase)
- FANCM (FA complementation group M)
- GEN1 (GEN1 Holliday junction 5' flap endonuclease)
- H1-0 (H1.0 linker histone)
- HAND2 (heart and neural crest derivatives expressed 2)
- HMGA1 (high mobility group AT-hook 1)
- HMGA2 (high mobility group AT-hook 2)
- HMGB1 (high mobility group box 1)
- HMGB2 (high mobility group box 2)
- HMGB3 (high mobility group box 3)
- LIN54 (lin-54 DREAM MuvB core complex component)
- MEF2C (myocyte enhancer factor 2C)
- MEN1 (menin 1)
- MSH2 (mutS homolog 2)
- MSH6 (mutS homolog 6)
- NEIL3 (nei like DNA glycosylase 3)
- NR0B1 (nuclear receptor subfamily 0 group B member 1)
- POT1 (protection of telomeres 1)
- RAD18 (RAD18 E3 ubiquitin protein ligase)
- RAD51B (RAD51 paralog B)
- RAD51C (RAD51 paralog C)
- TIPIN (TIMELESS interacting protein)
- WRN (WRN RecQ like helicase)
- XRCC2 (X-ray repair cross complementing 2)
- XRCC3 (X-ray repair cross complementing 3)
- YY1 (YY1 transcription factor)

GO term: DNA secondary structure binding
Binding to a DNA secondary structure element such as a four-way junction, a bubble, a loop, Y-form DNA, or a double-strand/single-strand junction.
Identifier: GO:0000217
Parent terms: is a DNA binding
Child terms with annotated genes: four-way junction DNA binding (17); Y-form DNA binding (5); bubble DNA binding (5); minor groove of adenine-thymine-rich DNA binding (6); DNA hairpin binding (1); D-loop DNA binding (4)
